Gene list: sarcoma cell
Species: Homo sapiens
Database: Harmonizome dataset TISSUES Curated Tissue Protein Expression Evidence Scores
Description: A malignant neoplasm cell arising in tissue of mesodermal origin, as connective tissue, bone, cartilage, or striated muscle. (BRENDA Tissue and Enzyme Source Ontology, BTO_0001207)
Set type: tissue
Association: protein-tissue associations by integrating evidence from manual literature curation
Measurement: association by literature curation

Genes (158):
AARS1, ACOT12, ACTR1A, AJAP1, ALKBH1, ALPL, ANXA2, APOBEC1, ARHGAP1, ARHGAP24, ARSJ, ATAD3B, ATP5F1C, ATP6V1G2, B4GALT2, BBS9, BCL2L2, CALM1, CALM2, CALM3, CCDC80, CCL7, CCL8, CCT7, CCT8,
CD47, CDC123, CDCA2, CDH11, CNMD, CNOT1, COL19A1, CXCL6, CYB5D2, DDX24, DEPDC1, DKK1, DNAJC2, ELOVL5, ETAA1, ETFA, FAM13A, FOXD4, FOXF1, FOXO1, FOXO3, FSD1, GALNT16, GDF15, GJC2,
GOSR2, GPR162, GPSM1, HAUS3, HDLBP, HELQ, HESX1, HNRNPC, HOXB5, HSPG2, IGFBP4, IGFBP5, IGFBP6, ITM2C, KTN1, LAMC2, LARP6, LIN7C, MCL1, MCM3, MCTS1, MDM2, MKLN1, MMP9, NEDD8,
NEUROD1, NFATC4, NGEF, NGRN, NPTX1, NR1H2, NR3C1, NRAS, NTRK1, P3H2, PAMR1, PDCD6IP, PDZD11, PISD, PKM, POM121, POM121C, PPP2R3C, PRMT2, PRPS2, PRRT3, PSMD2, PTK2, PXDN, QSOX1,
RADX, RAP1B, RAPH1, RB1CC1, RBM14, RBM4, RBMX, RBMXL1, RILPL1, RNF41, RPP30, SCARB1, SCYL2, SERPINB3, SERPINB4, SERPINB6, SH3BGR, SH3D19, SLC25A25, SLC44A1, SP7, SPDL1, SS18, SSX1, SSX2,
SSX2B, SSX3, STC1, STC2, STRBP, SYTL3, TCEA3, TGIF1, TGM3, TGS1, TMEM119, TMEM91, TPM3, TPR, TRIM5, TSPAN31, TTN, TXN2, UBR7, UCK2, USP6, VEGFB, VIM, XPO5, XYLT2,
YIPF2, ZBED8, ZFYVE28, ZNF12, ZNF211, ZNF429, ZNF628, ZNF695
